Molluscum contagiosum virus subtype 1 MC021L (gene: MC021L)
Homo sapiens, Enrichr library Virus-Host PPI P-HIPSTer 2020

Set type: human proteins that interact, or are predicted to interact, with a virus or viral protein
Resource: http://phipster.org/

Genes (23):
ARRB2, ATM, B2M, BRCA1, EP300, ESR1, FN1, GRB2, MYC, NDUFA9, PAICS, SFN, SRC, STAT1, STAT3, TRIB3, VARS1, YWHAB, YWHAE, YWHAG, YWHAH, YWHAQ, YWHAZ
